BST2 (Homo sapiens): relations recorded in curated interaction databases

BST2 interacts with ABL1 (BioGRID) [PMID 36736316]; ABL2 (BioGRID) [PMID 36736316]; AHCY (IntAct) [PMID 28877994]; ANLN (BioGRID) [PMID 31586073]; AP1B1 (IntAct) [PMID 24843023]; AP1G1 (IntAct) [PMID 24843023]; AP1M1 (IntAct) [PMID 24843023]; AP1S1 (IntAct) [PMID 24843023]; ATP6V1G1 (IntAct) [PMID 30833792]; BTRC (BioGRID) [PMID 19730691, 20980512]; CALCOCO2 (BioGRID) [PMID 31868081]; CAPZA2 (IntAct/BioGRID) [PMID 26496610]; CD81 (IntAct/BioGRID) [PMID 32296183]; CHMP4B (IntAct/BioGRID) [PMID 26496610, 31586073]; CTTN (IntAct) [PMID 28877994]; CYB5R3 (BioGRID) [PMID 31536960]; DONSON (BioGRID) [PMID 28191891]; DPM1 (IntAct/BioGRID) [PMID 30833792]; ECT2 (BioGRID) [PMID 31586073]; ESR2 (BioGRID) [PMID 29509190]; FAM20C (BioGRID) [PMID 32149426]; HAGH (IntAct/BioGRID) [PMID 21988832]; HARS2 (IntAct/BioGRID) [PMID 21988832]; HDAC6 (BioGRID) [PMID 35676659]; HGS (BioGRID) [PMID 21304933].
BST2 interacts with HNRNPH1 (BioGRID) [PMID 26760575]; KIF14 (BioGRID) [PMID 31586073]; KIF20A (BioGRID) [PMID 31586073]; KIF23 (BioGRID) [PMID 31586073]; LILRA4 (IntAct) [PMID 19564354]; MAP1LC3B (BioGRID) [PMID 33545068]; MAP3K7 (BioGRID) [PMID 23221546]; MARCHF8 (BioGRID) [PMID 31868081]; MGST1 (BioGRID) [PMID 31536960]; MYD88 (BioGRID) [PMID 23221546]; NAPA (IntAct) [PMID 28877994]; NAPG (IntAct) [PMID 28877994]; NCBP3 (IntAct) [PMID 26382858]; NOD2 (IntAct/BioGRID) [PMID 30833792]; PHGDH (IntAct) [PMID 28877994]; PIGK (IntAct/BioGRID) [PMID 30833792]; PIGT (IntAct/BioGRID) [PMID 30833792]; PLEKHA7 (IntAct) [PMID 28877994]; RAC1 (BioGRID) [PMID 31871319]; RBBP5 (IntAct/BioGRID) [PMID 30021884]; RPL14 (IntAct/BioGRID) [PMID 30021884]; RPN1 (IntAct) [PMID 28877994]; RPRD1B (IntAct) [PMID 28877994]; RPSA (IntAct) [PMID 28877994]; RRBP1 (IntAct) [PMID 28877994].
BST2 interacts with RSPRY1 (IntAct) [PMID 28877994]; SAFB (IntAct) [PMID 28877994]; SCARB2 (IntAct/BioGRID) [PMID 30833792]; SDC4 (IntAct) [PMID 28877994]; SEC13 (IntAct) [PMID 28877994]; SEC23A (IntAct) [PMID 28877994]; SEC23B (IntAct) [PMID 28877994]; SEC24C (IntAct) [PMID 28877994]; SEH1L (IntAct) [PMID 28877994]; SEMA7A (IntAct) [PMID 28877994]; SEPHS1 (IntAct) [PMID 28877994]; SEPTIN2 (IntAct) [PMID 28877994]; SEPTIN7 (IntAct) [PMID 28877994]; SERPINH1 (IntAct) [PMID 28877994]; SET (IntAct) [PMID 28877994]; SETD1A (IntAct) [PMID 28877994]; SF1 (IntAct) [PMID 28877994]; SFPQ (IntAct) [PMID 28877994]; SGF29 (IntAct) [PMID 28877994]; SGTA (IntAct) [PMID 28877994]; SH3GL1 (IntAct) [PMID 28877994]; SH3KBP1 (IntAct) [PMID 28877994]; SHKBP1 (IntAct) [PMID 28877994]; SIPA1L3 (IntAct) [PMID 28877994]; SLBP (IntAct) [PMID 28877994].
BST2 interacts with SMN1 (IntAct) [PMID 28877994]; SMN2 (IntAct) [PMID 28877994]; SMTN (IntAct) [PMID 28877994]; SNRNP70 (IntAct) [PMID 28877994]; SNW1 (IntAct) [PMID 28877994]; SNX9 (IntAct) [PMID 28877994]; SORBS1 (IntAct) [PMID 28877994]; SORBS2 (IntAct) [PMID 28877994]; SPINT1 (IntAct) [PMID 28877994]; SPTAN1 (IntAct) [PMID 28877994]; SPTBN1 (IntAct) [PMID 28877994]; SQSTM1 (IntAct) [PMID 28877994]; SRC (IntAct) [PMID 28877994]; SRRM2 (IntAct) [PMID 28877994]; SRRT (IntAct) [PMID 28877994]; SSR1 (IntAct) [PMID 28877994]; STOML2 (IntAct) [PMID 28877994]; STON2 (IntAct) [PMID 28877994]; TAB1 (BioGRID) [PMID 23221546]; TAB2 (BioGRID) [PMID 23221546]; TAF1 (BIND) [PMID 12808131]; TFRC (BioGRID) [PMID 20980512]; TGOLN2 (BioGRID) [PMID 35696571]; TMEM106B (BioGRID) [PMID 33545068]; TMPO (IntAct/BioGRID) [PMID 26496610].
BST2 interacts with TOLLIP (BioGRID) [PMID 33545068]; TRIM25 (BioGRID) [PMID 29117863]; VDAC1 (BioGRID) [PMID 31536960]; VDAC2 (BioGRID) [PMID 31536960]; VDAC3 (BioGRID) [PMID 31536960]; VMP1 (IntAct/BioGRID) [PMID 30833792]; ZDHHC5 (IntAct) [PMID 31402609]; ZFYVE1 (BioGRID) [PMID 33499712].